Gene set: platelet-derived growth factor binding
Species: Homo sapiens
Database: Harmonizome dataset GO Molecular Function Annotations 2015
Description: Interacting selectively and non-covalently with platelet-derived growth factor. (Gene Ontology, GO_0048407)
Link: http://amigo.geneontology.org/amigo/term/GO:0048407
Set type: molecular function

Genes (11):
- COL1A1 (collagen type I alpha 1 chain)
- COL1A2 (collagen type I alpha 2 chain)
- COL2A1 (collagen type II alpha 1 chain)
- COL3A1 (collagen type III alpha 1 chain)
- COL4A1 (collagen type IV alpha 1 chain)
- COL5A1 (collagen type V alpha 1 chain)
- COL6A1 (collagen type VI alpha 1 chain)
- PDGFA (platelet derived growth factor subunit A)
- PDGFB (platelet derived growth factor subunit B)
- PDGFRA (platelet derived growth factor receptor alpha)
- PDGFRB (platelet derived growth factor receptor beta)
